# (3R)-hydroxyacyl-[acyl-carrier-protein] dehydratase activity

Organism: Homo sapiens
Source: Gene Ontology annotations
Aspect: molecular function
Evidence codes: EXP inferred from experiment; IBA biological aspect of ancestor; IDA direct assay; IEA electronic annotation

Catalysis of the reaction: a (3R)-hydroxyacyl-[acyl-carrier-protein] = a (2E)-enoyl-[acyl-carrier-protein] + H2O.

Genes annotated directly (2):
- HTD2 (hydroxyacyl-thioester dehydratase type 2): enables, EXP PMID:17898086; IEA; IBA
- FASN (fatty acid synthase): enables, EXP PMID:26851298; IDA (has input O-[S-(3R)-hydroxyoctadecanoylpantetheine-4'-phosphoryl]serine(1-) residue; has output water; has output O-[S-(2E)-octadecenoylpantetheine-4'-phosphoryl]serine(1-) residue) PMID:8962082; IEA

Identifier: GO:0019171
Synonyms: 3-hydroxyacyl-[acyl-carrier protein] dehydratase activity; 3-hydroxyacyl-ACP dehydratase activity
Parent terms: is a hydro-lyase activity
